Organism: Homo sapiens
Source: DSigDB
Evidence: text mining of abstracts

Genes named with it (8):
- HSD17B4 (hydroxysteroid 17-beta dehydrogenase 4): PMID 24035939, 22499291, 24059690, 19535971, 24126713, 23353631
- SHBG (sex hormone binding globulin): PMID 20485195, 24035939, 22499291, 24059690, 19535971, 24126713
- BBS9 (Bardet-Biedl syndrome 9): PMID 22552005, 23534427, 22718748, 23648556, 20185141, 23767356
- AGT (angiotensinogen): PMID 21106910, 21810897, 24881522, 24139833, 23067376, 21906672
- INS (insulin): PMID 20795842, 24216300, 19917874, 23046209, 24122840, 24161401
- CDT1 (chromatin licensing and DNA replication factor 1): PMID 23061481, 23061481, 22418036, 22418036, 20578213, 19746412
- ACE (angiotensin I converting enzyme): PMID 24450223, 22471392, 20065889, 21599567, 24424110, 22157563
- SERPINB2 (serpin family B member 2): PMID 19825910, 19825910, 21720265, 21720265, 20411618, 20411618

Compound: atenolol
